Organism: Xenopus laevis
Source: Gene Ontology annotations
Aspect: biological process
Evidence codes: IEA electronic annotation

Genes annotated directly: acts upstream of or within, IEA (16):
sec63.L sec63.S srp14.L srp14.S srp19.L srp19.S srp54.L srp54.S srp68.L srp68.S srp72.S srp9.L srp9.S srpra.L ssr3.L ssr3.S

Further genes annotated to more specific terms (4):
tram1.L, tram1.S, tram2.L, tram2.S

GO term: SRP-dependent cotranslational protein targeting to membrane
The targeting of proteins to a membrane that occurs during translation and is dependent upon two key components, the signal-recognition particle (SRP) and the SRP receptor. SRP is a cytosolic particle that transiently binds to the endoplasmic reticulum (ER) signal sequence in a nascent protein, to the large ribosomal unit, and to the SRP receptor in the ER membrane.
Identifier: GO:0006614
Synonyms: SRP-dependent cotranslational membrane targeting; SRP-dependent cotranslational protein-membrane targeting
Parent terms: is a cotranslational protein targeting to membrane; is a protein targeting to ER
Child terms with annotated genes: SRP-dependent cotranslational protein targeting to membrane, translocation (4)
